Organism: Homo sapiens
Source: ChEA3 tissue library, other lower GI
Content: genes co-expressed with the factor in samples of this tissue

Co-expressed genes (300):
SLC50A1, NSFL1C, COX20, ADIRF, GPS2, NKAP, CARHSP1, CHMP4A, POLD4, OPRD1, RPP38, ALG14, NUPR1, ANG, NOL12, ANKRD18A, SCIMP, NDUFV2, DESI1, PLAAT4, CCDC32, EMG1, PMM2, EIF4E2, DYNC1I2,
TANGO2, CARD14, PIGBOS1, CSTB, RP11-451G4.2, PLAAT3, TRIOBP, DEFB1, CWC15, MESD, ITGAE, CFDP1, AC025335.1, NOS3, PFDN1, AC093642.5, TMEM191C, AAMDC, RRN3P3, CHST12, NNMT, GEMIN6, COX16, GATB, MT1M,
SERTAD1, ABHD11, SREK1IP1, MPDU1, ORAI3, PRRT3, COX7B, VMA12, SH3BGRL3, ASB6, SMIM26, ACYP2, ZFAND2A, SRA1, TMEM265, ZNF688, MEAK7, ATP5ME, NQO2, TRAPPC4, ZNRF1, SNRNP35, MRNIP, NDUFS7, ARMH4,
CMB9-22P13.1, FRG1HP, TMEM258, TXNL4B, CRYAB, P2RX7, SEM1, DUSP23, DCPS, PLA2G15, RP11-1016B18.1, ZCCHC17, ADPRHL1, UBE2Q2P1, NUDT22, GABARAP, MNAT1, IWS1, PRDX1, H2AJ, ERICH1, CFAP92, SIL1, PHKG1, NMT1,
TRIM72, MT1X, MED27, ZNF383, MRPL46, ATP5MK, KNOP1, TMCO1, S100A13, RAB13, AK1, MICOS13, EIF6, UPF2, SELENOS, DDX27, TMA7, RSRC1, MRPL33, PET100, TUBA1C, DNAJC17, PSMB3, CLCF1, RP11-1223D19.1,
NANOG, C12orf76, PRR34, OST4, CASP4, CERS5, FLAD1, JPT1, ALKBH6, SELENOK, SNAPC1, MRPL36, SLC25A45, PSMD9, YPEL3, SLPI, MDP1, ELOC, UQCR11, UQCR10, STUB1, MT2A, ADRM1, ADRA1A, MITD1,
NDUFV3, MRPS2, UBA52, COX14, PHKG2, RAB40B, LAMTOR5, MRPL48, AGTRAP, NDUFA1, RP11-434D12.1, NDUFB4, ZSWIM9, GDPGP1, DLEU1, TSPAN10, TMEM18, SMUG1, MED11, TMEM208, MRPS17, MRPS33, SYF2, FRG1, EIF2B4,
ATP6V1F, SNF8, SCLY, ATP6V0D2, ISG20, RP11-353N4.5, CDH3, CCDC127, BOLA2, IAH1, CLN3, POLR2L, MT1E, LARP7, DNAJB12, CEBPZ, NAA20, ANKRD20A1, LSM1, OTUB1, COX7A2, MT1G, CATIP, MICA, ALDH3B1,
RPH3AL, PKD2L2, RP4-613B23.5, PPIE, BLVRA, SPN, ATP6V0E1, S100A16, DENND10, PFDN4, RBX1, EMC3, GRIP2, ZBTB45, COX5B, LGALS17A, CRIP1, PSMB9, ABCB8, PHACTR1, ATP5F1E, CCDC174, FKBP2, NDUFA3, RP11-252A24.2,
ZNHIT1, NDUFB2, MRPL27, ATOH8, MRPS5, SURF6, RBM8A, HAMP, DPY30, FAM133B, TZMP1, PPP1R35, TMEM179B, LAMTOR2, ATG101, LY6K, RP11-680E19.1, TBCA, AC129778.2, RP11-124D2.7, ZDHHC4, TRNAU1AP, PMS2P1, SNUPN, RGS9,
UQCRQ, CIDECP1, FAU, RP11-286N22.8, MRPL20, TEN1, TMEM223, EFCAB11, ZNF593, MUC20, MT1H, RPL38, WDR70, BOLA3, TRAPPC1, LRRC74BNL, C2CD4B, CCDC107, IMP3, TSPO, RPS21, DDX19A, TTPAL, ELOB, GPX4,
TBCB, RBM34, CMTM7, STRC, CINP, GPX1, TOP1, CCDC200, DEPP1, CHMP2A, KRTCAP2, ATG9B, UFC1, CHCHD1, PDCD5, GRPEL1, CWF19L2, CTDNEP1, YIPF4, SEC61G, METAP2, AAK1, RPF1, MIEN1, WDR24

Transcription factor: SP110 (SP110 nuclear body protein)
